Organism: Homo sapiens
Source: TFLink, small-scale evidence

Targets (187):
- OPRM1: electrophoretic mobility shift assay, inferred by curator [HTRI, TRED, TRRUST]; PMID 17202159, 29087512, 22900683, 11675004
- BTK: inferred by curator [TRED, TRRUST]; PMID 17202159, 29087512, 10362515
- MUC2: inferred by curator [TRED, TRRUST]; PMID 17202159, 11212251, 29087512
- CFTR: inferred by curator [TRRUST]; PMID 29087512, 16877677
- NFKB1: inferred by curator [TRRUST]; PMID 20538607, 29087512
- TRA: inferred by curator [TRRUST]; PMID 29087512, 1341900
- PRKRA: chromatin immunoprecipitation assay, inferred by curator [GTRD, IntAct_via_DoRothEA]; PMID 16339759, 27924024, 24234451
- HPR: electrophoretic mobility shift assay, inferred by curator [HTRI]; PMID 12088866, 22900683
- FBP1: inferred by curator [TRRUST]; PMID 11023824, 29087512
- FBLN1 (fibulin 1): chromatin immunoprecipitation assay, inferred by curator [GTRD, TRRUST]; PMID 29087512, 11829738, 27924024
- TIMP2: inferred by curator [TRED, TRRUST]; PMID 17202159, 29087512, 10764764
- USF2: inferred by curator [TRED]; PMID 17202159
- YY1: chromatin immunoprecipitation assay, inferred by curator [GTRD, TRRUST]; PMID 22553354, 29087512, 27924024
- PFKP: inferred by curator [TRED]; PMID 17202159
- CYP26A1: inferred by curator [TRED]; PMID 17202159
- F2: inferred by curator [TFactS_via_DoRothea, TRED]; PMID 17202159, 22761861, 12911579
- AOX1: inferred by curator [TRED]; PMID 17202159
- SCTR: electrophoretic mobility shift assay, inferred by curator [HTRI, TRRUST]; PMID 14645499, 29087512, 22900683
- ESR1: inferred by curator [TRED]; PMID 17202159
- E2F1: chromatin immunoprecipitation assay, inferred by curator [FANTOM4_via_DoRothEA, GTRD]; PMID 12697671, 10446910, 27924024, 20211142
- CYP11A1: inferred by curator [TRED]; PMID 17202159
- CCNA1: chromatin immunoprecipitation assay, electrophoretic mobility shift assay, inferred by curator [GTRD, HTRI]; PMID 27924024, 22900683, 10196209
- COL2A1: inferred by curator [TRED, TRRUST]; PMID 17202159, 29087512, 18065760, 12888570
- SOX18: chromatin immunoprecipitation assay, inferred by curator [GTRD, TRRUST]; PMID 18496767, 29087512, 27924024
- AGTR1 (angiotensin II receptor type 1): chromatin immunoprecipitation assay, electrophoretic mobility shift assay, inferred by curator [GTRD, HTRI, TRED, TRRUST]; PMID 15507319, 27924024, 17202159, 29087512, 11779634, 22900683
- DNMT3A: inferred by curator [TRRUST]; PMID 29087512, 15362956
- HBEGF (heparin binding EGF like growth factor): inferred by curator [TRRUST]; PMID 22641673, 29087512
- EXO1: chromatin immunoprecipitation assay, inferred by curator [GTRD, TRED]; PMID 27924024, 17202159
- LCAT: electrophoretic mobility shift assay, inferred by curator [HTRI, ORegAnno, TRED, TRRUST]; PMID 26578589, 9610763, 17202159, 29087512, 22900683
- KLKB1: inferred by curator [TRED, TRRUST]; PMID 17202159, 29087512, 15708372
- LTC4S: electrophoretic mobility shift assay, inferred by curator [HTRI, TRED, TRRD_via_DoRothEA, TRRUST]; PMID 10919991, 11752324, 17202159, 29087512, 22900683
- ALPL: electrophoretic mobility shift assay, inferred by curator [HTRI, TRRUST]; PMID 22900683, 29087512, 11073119
- BPI: inferred by curator [TRED, TRRUST]; PMID 17202159, 29087512, 14623259
- ETF1: inferred by curator [TRED, TRRUST]; PMID 14563555, 17202159, 29087512
- MUC6: inferred by curator [TRRUST]; PMID 29087512, 15979574
- HOXB7: inferred by curator [TRED, TRRUST]; PMID 17202159, 29087512, 12697323
- TIMP1: chromatin immunoprecipitation assay, electrophoretic mobility shift assay, inferred by curator [GTRD, HTRI, TRRUST]; PMID 22900683, 11830330, 29087512, 27924024
- DCK: chromatin immunoprecipitation assay, electrophoretic mobility shift assay, inferred by curator [HTRI]; PMID 14514691, 22900683
- HHEX: inferred by curator [FANTOM4_via_DoRothEA]; PMID 10767553, 20211142
- COL1A1: chromatin immunoprecipitation assay, inferred by curator [GTRD, HTRI, TRED, TRRUST]; PMID 10082137, 17698844, 27924024, 17202159, 29087512, 22900683
- GLP1R: inferred by curator [TRED]; PMID 17202159
- CETP: inferred by curator [TRRUST]; PMID 10669650, 29087512, 12730302
- TNC: inferred by curator [TRED]; PMID 17202159
- MAT2B: chromatin immunoprecipitation assay, inferred by curator [GTRD, TRED]; PMID 27924024, 17202159
- GABRA4: inferred by curator [TRED]; PMID 17202159
- FGFR3 (fibroblast growth factor receptor 3): inferred by curator [TRRUST]; PMID 29087512, 22334592
- CXCL1: chromatin immunoprecipitation assay, inferred by curator [GTRD, TRED]; PMID 27924024, 17202159
- CD83: inferred by curator [TRED, TRRUST]; PMID 17202159, 29087512, 12182451
- ATP2A2: chromatin immunoprecipitation assay, inferred by curator [GTRD, TRRUST]; PMID 14613864, 29087512, 27924024
- SFTPB: electrophoretic mobility shift assay, inferred by curator [HTRI]; PMID 10710519, 22900683
- IGFBP1: inferred by curator [TRED, TRRUST]; PMID 17202159, 8776721, 29087512
- FOXP3: inferred by curator [TRRUST]; PMID 20462637, 29087512
- UBC: chromatin immunoprecipitation assay, electrophoretic mobility shift assay, inferred by curator [GTRD, HTRI, TRRUST]; PMID 22900683, 19733223, 29087512, 27924024
- MAOB: chromatin immunoprecipitation assay, electrophoretic mobility shift assay, inferred by curator [HTRI, TRRUST]; PMID 22900683, 29087512, 11259630, 15024015
- GIPR: chromatin immunoprecipitation assay, inferred by curator [GTRD, TRRUST]; PMID 29087512, 16087722, 27924024
- TPMT: chromatin immunoprecipitation assay, electrophoretic mobility shift assay, inferred by curator [GTRD, HTRI, TRRUST]; PMID 22900683, 29087512, 27924024, 20350137
- IGFBP4: inferred by curator [TRRUST]; PMID 29087512, 14767471
- POU5F1: inferred by curator [TRED]; PMID 17202159
- BMF: inferred by curator [IntAct_via_DoRothEA]; PMID 25321483, 24234451
- SOCS3: inferred by curator [TRRUST]; PMID 29087512, 10570957
- EPHX1: chromatin immunoprecipitation assay, inferred by curator [GTRD, ORegAnno]; PMID 24315822, 26578589, 27924024
- PLAT: electrophoretic mobility shift assay, inferred by curator [HTRI, TRRUST]; PMID 21437359, 29087512, 22900683
- DKC1: chromatin immunoprecipitation assay, inferred by curator [GTRD, TRED]; PMID 27924024, 17202159
- TNF (tumor necrosis factor): chromatin immunoprecipitation assay, inferred by curator [HTRI, TRED]; PMID 17202159, 12759366, 22900683
- NOL3: inferred by curator [TRED]; PMID 17202159
- DNMT3B: inferred by curator [TRRUST]; PMID 29087512, 15362956
- IRF3: chromatin immunoprecipitation assay, inferred by curator [GTRD, TRED]; PMID 27924024, 17202159
- ADGRE5: chromatin immunoprecipitation assay, electrophoretic mobility shift assay, inferred by curator [GTRD, HTRI, TRRUST]; PMID 22900683, 18329191, 29087512, 27924024
- NKX2-1: electrophoretic mobility shift assay, inferred by curator [HTRI, TRRUST]; PMID 10684967, 29087512, 22900683
- NOS3: chromatin immunoprecipitation assay, electrophoretic mobility shift assay, inferred by curator [HTRI, TRED, TRRD_via_DoRothEA, TRRUST]; PMID 11752324, 12759366, 14555463, 17202159, 29087512, 22900683
- CDKN1A: chromatin immunoprecipitation assay, electrophoretic mobility shift assay, inferred by curator [GTRD, HTRI, TRED, TRRUST]; PMID 7499379, 12434298, 12773551, 10485470, 27924024, 17202159 and 3 more
- BIRC5: chromatin immunoprecipitation assay, inferred by curator [GTRD, TRRUST]; PMID 29087512, 22334592, 27924024
- CDKN2B: electrophoretic mobility shift assay, inferred by curator [HTRI, TRED, TRRUST]; PMID 7592908, 17202159, 29087512, 10649433, 22900683
- CA9: electrophoretic mobility shift assay, inferred by curator [HTRI, TRED, TRRUST]; PMID 12615703, 11672442, 17202159, 29087512, 22900683
- DNASE2: chromatin immunoprecipitation assay, inferred by curator [GTRD, TRED, TRRUST]; PMID 17202159, 29087512, 27924024, 12694199
- TYMP: inferred by curator [TRRUST]; PMID 29087512, 17805539
- LIPE: inferred by curator [TRED]; PMID 17202159
- CXCL5: electrophoretic mobility shift assay, inferred by curator [HTRI]; PMID 11559712, 22900683
- TGFB1: chromatin immunoprecipitation assay, inferred by curator [GTRD, TRED]; PMID 27924024, 17202159
- ITGA5: chromatin immunoprecipitation assay, electrophoretic mobility shift assay, inferred by curator [GTRD, HTRI]; PMID 18775869, 27924024, 22900683
- ITGA2: electrophoretic mobility shift assay, inferred by curator [HTRI, TRRUST]; PMID 29087512, 8887648, 11238113, 22900683
- CNMD: inferred by curator [TRED, TRRUST]; PMID 15107420, 17202159, 29087512
- NANOS3: inferred by curator [TRRUST]; PMID 14555463, 29087512
- CALCR: inferred by curator [TRED]; PMID 17202159
- ALOX12: inferred by curator [TRRUST]; PMID 29087512, 9164849
- NPR2: inferred by curator [TRED]; PMID 17202159
- CYP7B1: DNase I footprinting, electrophoretic mobility shift assay, inferred by curator [HTRI]; PMID 11470525, 22900683
- MIPEP: chromatin immunoprecipitation assay, inferred by curator [GTRD, TRED]; PMID 27924024, 17202159
- GPD2: inferred by curator [TRED]; PMID 17202159
- UGT8 (UDP glycosyltransferase 8): chromatin immunoprecipitation assay, electrophoretic mobility shift assay, inferred by curator [GTRD, HTRI]; PMID 15229398, 27924024, 22900683
- VEGFA: chromatin immunoprecipitation assay, electrophoretic mobility shift assay, inferred by curator [GTRD, HTRI, TRRUST]; PMID 10816575, 14647449, 27924024, 29087512, 22900683
- ABCA2: chromatin immunoprecipitation assay, inferred by curator [GTRD, TRED]; PMID 27924024, 17202159
- NOX4: chromatin immunoprecipitation assay, electrophoretic mobility shift assay, inferred by curator [HTRI, TRRUST]; PMID 21235713, 29087512, 22900683
- CHRNB4: chromatin immunoprecipitation assay, inferred by curator [GTRD, TRED, TRRUST]; PMID 17202159, 29087512, 10771000, 27924024
- MYCN: inferred by curator [TRED, TRRUST]; PMID 17202159, 14567977, 29087512
- MAT2A: inferred by curator [TRRUST]; PMID 11124935, 29087512
- PDGFB: inferred by curator [TRED]; PMID 17202159
- USF1: chromatin immunoprecipitation assay, inferred by curator [GTRD, TRED]; PMID 27924024, 17202159
- LAMA1: inferred by curator [TRRUST]; PMID 17141338, 29087512
- SCT: chromatin immunoprecipitation assay, electrophoretic mobility shift assay, inferred by curator [HTRI, TRRUST]; PMID 15118068, 29087512, 22900683
- KLK3: chromatin immunoprecipitation assay, electrophoretic mobility shift assay, inferred by curator [HTRI, TRED, TRRUST]; PMID 17202159, 29087512, 22900683, 15708372
- ERBB2: chromatin immunoprecipitation assay, inferred by curator [GTRD, TRRUST]; PMID 22553354, 29087512, 27924024
- TNPO1: inferred by curator [TRED]; PMID 17202159
- EAPP: chromatin immunoprecipitation assay, electrophoretic mobility shift assay, inferred by curator [GTRD, HTRI, TRRUST]; PMID 22900683, 29087512, 27924024, 18588995
- HGF: inferred by curator [TRRUST]; PMID 9223667, 29087512
- CYP46A1: chromatin immunoprecipitation assay, inferred by curator [GTRD, TRRUST]; PMID 27924024, 29087512, 20930312
- UTRN: chromatin immunoprecipitation assay, inferred by curator [GTRD, TRED, TRRUST]; PMID 17202159, 29087512, 27924024, 11237613
- SLC19A3: inferred by curator [TRRUST]; PMID 29087512, 15217784
- RELA: chromatin immunoprecipitation assay, inferred by curator [GTRD, TRRUST]; PMID 20538607, 29087512, 27924024
- ACACA: inferred by curator [TRED]; PMID 17202159
- CNTN1: inferred by curator [TRED]; PMID 17202159
- HSD17B1: inferred by curator [TRED]; PMID 17202159
- KDR: chromatin immunoprecipitation assay, electrophoretic mobility shift assay, inferred by curator [GTRD, HTRI, TRRUST]; PMID 16678129, 29087512, 27924024, 16574784, 22900683
- TP53: inferred by curator [FANTOM4_via_DoRothEA]; PMID 12145335, 20211142
- TNNC1: inferred by curator [TRED]; PMID 17202159
- TFF1: chromatin immunoprecipitation assay, inferred by curator [HTRI, TRRUST]; PMID 15541729, 15987735, 18543253, 29087512, 22900683
- SLC9A2: chromatin immunoprecipitation assay, electrophoretic mobility shift assay, inferred by curator [HTRI, TRRUST]; PMID 29087512, 22900683, 17561809
- DMRT1: inferred by curator [TRRUST]; PMID 29087512, 11870074
- MYC (MYC proto-oncogene, bHLH transcription factor): inferred by curator [FANTOM4_via_DoRothEA, TRED]; PMID 17202159, 8355712, 7753559, 20211142
- CTSB: inferred by curator [TRED, TRRUST]; PMID 17202159, 10701774, 29087512
- COL11A2: inferred by curator [TRRUST]; PMID 16734381, 29087512
- ABCA1: inferred by curator [TRED, TRRD_via_DoRothEA, TRRUST]; PMID 11752324, 15922656, 10884428, 17202159, 29087512
- ARNT: chromatin immunoprecipitation assay, inferred by curator [FANTOM4_via_DoRothEA, GTRD]; PMID 9733792, 27924024, 20211142
- MICB: inferred by curator [TRRUST]; PMID 23527639, 29087512
- ITGAD: inferred by curator [TRED, TRRD_via_DoRothEA, TRRUST]; PMID 17202159, 10722744, 29087512, 11752324
- SLC1A3: inferred by curator [TRED, TRRUST]; PMID 17202159, 29087512, 14713304
- HMGA2: inferred by curator [FANTOM4_via_DoRothEA, TRED, TRRUST]; PMID 12799440, 20211142, 11802722, 17202159, 29087512
- RASSF1: inferred by curator [TRRUST]; PMID 19450668, 29087512
- CENPH: chromatin immunoprecipitation assay, inferred by curator [GTRD, TRRUST]; PMID 22682030, 29087512, 27924024
- MMP2: chromatin immunoprecipitation assay, electrophoretic mobility shift assay, inferred by curator [HTRI, TRRUST]; PMID 10506168, 29087512, 22900683, 15317818
- MUC5AC: inferred by curator [TRED]; PMID 17202159
- SLC9A3: electrophoretic mobility shift assay, inferred by curator [HTRI, TRED]; PMID 17202159, 16464174, 22900683
- FOSL1: chromatin immunoprecipitation assay, inferred by curator [FANTOM4_via_DoRothEA, GTRD]; PMID 13679379, 27924024, 20211142
- CYP2F1: electrophoretic mobility shift assay, inferred by curator [HTRI, TRRUST]; PMID 15860659, 29087512, 22900683
- RECK: inferred by curator [TRRUST]; PMID 16377629, 29087512
- BSG: inferred by curator [TRRUST]; PMID 29087512, 11814679
- TLR2: inferred by curator [TRED]; PMID 17202159
- CENPW: chromatin immunoprecipitation assay, electrophoretic mobility shift assay, inferred by curator [GTRD, HTRI]; PMID 20180024, 27924024, 22900683
- CYP27A1: inferred by curator [TRED, TRRUST]; PMID 11867220, 17202159, 29087512
- CDH2: chromatin immunoprecipitation assay, inferred by curator [GTRD, TRRUST]; PMID 15541732, 29087512, 27924024
- IGFBP3: inferred by curator [TRED, TRRUST]; PMID 12200149, 17202159, 29087512
- IL12B (interleukin 12B): inferred by curator [TRED]; PMID 17202159
- MAP3K12: chromatin immunoprecipitation assay, inferred by curator [GTRD, TRED]; PMID 27924024, 17202159
- TGM4: inferred by curator [TRED, TRRUST]; PMID 10580145, 17202159, 29087512
- RNMT: chromatin immunoprecipitation assay, inferred by curator [GTRD, TRED]; PMID 27924024, 17202159
- PGR: chromatin immunoprecipitation assay, inferred by curator [GTRD, TRED]; PMID 27924024, 17202159
- LPL: inferred by curator [TRRUST]; PMID 29087512, 9788252, 18793716
- CD2AP: chromatin immunoprecipitation assay, inferred by curator [GTRD, TRRUST]; PMID 21604172, 29087512, 27924024
- ETS2: chromatin immunoprecipitation assay, inferred by curator [FANTOM4_via_DoRothEA, GTRD]; PMID 12560478, 27924024, 20211142
- APOA1: inferred by curator [TRED]; PMID 17202159
- ACE: chromatin immunoprecipitation assay, inferred by curator [GTRD, TRRUST]; PMID 27924024, 29087512, 14679188
- CD14: inferred by curator [TRED, TRRUST]; PMID 17202159, 11698458, 29087512
- ID4: chromatin immunoprecipitation assay, inferred by curator [GTRD, TRRUST]; PMID 29087512, 27924024, 9516472
- RET (ret proto-oncogene): inferred by curator [TRED]; PMID 17202159
- CYP1A1: inferred by curator [TRED]; PMID 17202159
- MIP: inferred by curator [TRED]; PMID 17202159
- CYP3A7: electrophoretic mobility shift assay, inferred by curator [HTRI, TRED, TRRUST]; PMID 17202159, 29087512, 22900683, 11495920
- TGFBR2: inferred by curator [TRED]; PMID 17202159
- MSH6: chromatin immunoprecipitation assay, inferred by curator [GTRD, TRED, TRRUST]; PMID 17202159, 29087512, 27924024, 14585961
- PADI3: chromatin immunoprecipitation assay, electrophoretic mobility shift assay, inferred by curator [HTRI, TRRUST]; PMID 16671893, 29087512, 22900683
- F2R: inferred by curator [TRED, TRRUST]; PMID 17202159, 29087512, 9494121
- MET: chromatin immunoprecipitation assay, inferred by curator [GTRD, TRED]; PMID 27924024, 17202159
- CDKN2D: inferred by curator [FANTOM4_via_DoRothEA, TRED]; PMID 17202159, 15107822, 20211142
- CBS: inferred by curator [TRRUST]; PMID 11415440, 29087512
- GDF5: chromatin immunoprecipitation assay, inferred by curator [GTRD, TRRUST]; PMID 29087512, 24861163, 27924024
- CYP3A5: electrophoretic mobility shift assay, inferred by curator [HTRI, TRRUST]; PMID 29087512, 22900683, 11485307
- PLAUR: chromatin immunoprecipitation assay, electrophoretic mobility shift assay, inferred by curator [GTRD, HTRI, TRRUST]; PMID 17317820, 16261846, 27924024, 29087512, 22900683
- F3: inferred by curator [TRED]; PMID 17202159
- HDAC4: inferred by curator [TRRUST]; PMID 29087512, 16280357
- RORA: inferred by curator [TRED, TRRUST]; PMID 17202159, 29087512, 14742449
- DLEC1: electrophoretic mobility shift assay, inferred by curator [HTRI]; PMID 22900683, 19116449
- CCND1: inferred by curator [TRED, TRRUST]; PMID 17202159, 29087512, 22334592
- LORICRIN: inferred by curator [TRED, TRRUST]; PMID 12200429, 17202159, 29087512
- CYP17A1 (cytochrome P450 family 17 subfamily A member 1): inferred by curator [ORegAnno, PAZAR, TRED, TRRD_via_DoRothEA, TRRUST]; PMID 11752324, 26578589, 18971253, 17202159, 29087512, 11463853
- TCN2: electrophoretic mobility shift assay, inferred by curator [HTRI, TRRUST]; PMID 9774437, 9632663, 29087512, 22900683
- KRT16 (keratin 16): inferred by curator [TRED]; PMID 17202159
- ITGAV: inferred by curator [TRED, TRRUST]; PMID 17202159, 29087512, 12136940
- TFF2: inferred by curator [TRRUST]; PMID 29087512, 23000412
- CDKN2A (cyclin dependent kinase inhibitor 2A): chromatin immunoprecipitation assay, electrophoretic mobility shift assay, inferred by curator [GTRD, HTRI, TRRUST]; PMID 17370299, 27924024, 29087512, 10649433, 22900683
- CDH5: inferred by curator [TRED]; PMID 17202159
- MUC4 (mucin 4, cell surface associated): inferred by curator [TRRUST]; PMID 29087512, 11418607
- LHB (luteinizing hormone subunit beta): inferred by curator [TRED]; PMID 17202159
- NQO2: chromatin immunoprecipitation assay, electrophoretic mobility shift assay, inferred by curator [GTRD, HTRI]; PMID 27924024, 22900683, 15451063
- HSD17B2: chromatin immunoprecipitation assay, electrophoretic mobility shift assay, inferred by curator [HTRI, TRRUST]; PMID 29087512, 18270252, 22900683, 16807381
- PADI1: chromatin immunoprecipitation assay, inferred by curator [HTRI, TRRUST]; PMID 17851584, 29087512, 22900683
- CHI3L1: inferred by curator [TRED]; PMID 17202159
- CTSL: electrophoretic mobility shift assay, inferred by curator [HTRI, TRED, TRRUST]; PMID 17202159, 29087512, 22900683, 11742542

Transcription factor: SP3 (Sp3 transcription factor)
